# Premature Obstetric Labor

Organism: Rattus norvegicus
Source: Rat Genome Database disease ontology annotations
Evidence codes: IDA direct assay; ISO sequence orthology

Onset of OBSTETRIC LABOR before term (TERM BIRTH) but usually after the FETUS has become viable. In humans, it occurs sometime during the 29th through 38th week of PREGNANCY. TOCOLYSIS inhibits premature labor and can prevent the BIRTH of premature infants (INFANT, PREMATURE).

Genes annotated directly (4):
- Kcnmb2 (potassium calcium-activated channel subfamily M regulatory beta subunit 2): treatment, ISO PMID:32371615
- Il6 (interleukin 6): ISO from CTD PMID:20610570
- Ccl2 (C-C motif chemokine ligand 2): ISO from CTD PMID:18606702
- Gjb2 (gap junction protein, beta 2): IDA PMID:8612484

Further genes annotated to more specific terms (285):
Abca4 Abcc2 Abcc8 Abcc9 Abl1 Acadm Acads Acan Acta2 Adamts2 Ago2 Aldh18a1 Alms1 Amer1 Ank2 Arid1b Arsa Ash1l Ass1 Asxl2 Asxl3 Atad3a Atp1a3 Atp7a Atp7b
Atrx B4galt7 Bche Bicd2 Blm Braf C1h19orf12 Cachd1 Cacna1d Cacna2d2 Capn1 Carmil2 Cask Cat Cav1 Cbl Cc2d2a Cd8a Cdan1 Cdkl5 Chd2 Chd4 Chd7 Chd8 Chek2
Chit1 Chrnb2 Cic Cln5 Cln8 Cntnap1 Coasy Col11a1 Col1a1 Col1a2 Col2a1 Col3a1 Col4a1 Col4a5 Col5a1 Col9a3 Cplane1 Csf2 Ctnnb1 Cyp21a1 Ddc Ddx11 Depdc5 Dhtkd1 Dicer1
Dlat Dnah11 Dnmt3a Dock8 Drp2 Dync1h1 Dync2i1 Dyrk1a Dysf Eda Edn1 Ehmt1 Eln Ep300 Eps8 Erf Fbn1 Fdxr Fgfr1 Fgfr3 Flna Foxp1 Frmpd4 Fto Gaa
Gabrg2 Gamt Gfi1b Gli2 Gnao1 Gnaq Gnas Gnb5 Grin2a Grin2b Gstm1 Gstt1 Gucy2c H1f4 Hars1 Hprt1 Hsd17b10 Ifnar1 Ifngr2 Ift74 Ighmbp2 Il12a Il13 Il1rapl1 Il4
Inf2 Iqsec2 Jak3 Kank1 Kcna1 Kcnt1 Kdm5c Kiaa1210 Loxhd1 Ltbp2 Ltf Lztr1 Magel2 Man2b1 Map2k1 Map2k2 Mars1 Mat1a Matr3 Mbl2 Mecp2 Med12 Med23 Mefv Megf8
Mfn2 Micu1 Mmp9 Mpdz Msh3 Msh6 mt-Atp6 Mtor Mycn Myh13 Myh9 Mylk Naa15 Ndufs4 Nexmif Nf1 Nipbl Notch1 Notch2 Npc1 Npr2 Nras Nsdhl Ogdhl Ogg1
Pacs1 Papss1 Pcgf2 Pcnt Pdcd10 Pgap3 Pgf Phip Piezo2 Pigl Pik3cd Pik3r2 Plaa Plekhg5 Pms2 Pold1 Pole Pomt2 Ppp1r3f Ppp2r5d Prkce Prmt7 Prps1 Ptch1 Ptdss1
Ptgs2 Ptpn11 Pts Pycr1 Pyroxd1 Rab5b Raf1 Recql4 Rhoa Rit1 Rpl10 Rpl11 Rps6ka3 Rtn4ip1 Ryr1 Ryr3 Samd9 Sars2 Scaf1 Scn2a Scn4a Scn5a Scn8a Set Setd5
Sgsh Sh3bp4 Shank3 Slc12a1 Slc12a2 Slc22a5 Slc25a12 Slc25a24 Slc26a3 Slc6a1 Slc6a8 Smarca5 Sms Sod2 Son Sos1 Spg11 Spink1 Sptan1 Stat3 Stk11 Stxbp1 Sucla2 Syne4 Synj1
Szt2 Tbck Tcf4 Tcof1 Tert Tgds Tmem70 Tmlhe Tnf Tnfrsf1a Topors Tp63 Triobp Trnt1 Trpv4 Trpv6 Trrap Tsc1 Tubb4b Ugp2 Unc13d Unc45a Ush2a Usp9x Vars1
Vars2 Vhl Vps13b Vrk1 Vwf Wac Wdr81 Whrn Wwox Zfp292

Identifier: DOID:9002633
Synonyms: Premature Labor; Preterm Labor
Parent terms: is a Obstetric Labor Complications
Child terms with annotated genes: Premature Birth (286)
